# increased odontoblast number

Organism: Mus musculus
Source: Mouse Genome Informatics, Mammalian Phenotype annotations of single-gene genotypes

greater than normal number of the skeletogenic cells on the outer surface of the dental pulp that secrete dentin matrix, are derived from the odontogenic papilla, and develop from preodontoblast cells

Genes whose perturbation gives this phenotype (1):
- Ssu2 (ssu-2 homolog): Ssu2<tm1.1Xmx>/Ssu2<+> PMID:27680507; Ssu2<tm1.1Xmx>/Ssu2<tm1.1Xmx> PMID:27680507

Identifier: MP:0030455
Parent terms: is a abnormal odontoblast number
